microRNA set: TSPAN5
Species: Homo sapiens
Database: miEAA, miRTarBase mature

microRNAs (1):
- hsa-miR-335-5p
